# detection of UV

Organism: Mus musculus
Source: Gene Ontology annotations
Aspect: biological process
Evidence codes: IMP mutant phenotype

The series of events in which an ultraviolet radiation (UV light) stimulus is received and converted into a molecular signal. Ultraviolet radiation is electromagnetic radiation with a wavelength in the range of 10 to 380 nanometers.

Genes annotated directly (1):
- Fech (ferrochelatase): acts upstream of or within, IMP PMID:12149233

Further genes annotated to more specific terms (1):
Opn5

Identifier: GO:0009589
Synonyms: detection of ultraviolet light stimulus; detection of ultraviolet radiation stimulus; detection of UV light stimulus; detection of UV radiation stimulus
Parent terms: is a response to UV; is a detection of light stimulus
Child terms with annotated genes: phototransduction, UV (1)
